Kinase: VRK3 (VRK serine/threonine kinase 3)
Species: Homo sapiens
Database: KEA3, ARCHS4.coexp library
Content: genes co-expressed with the kinase across public RNA-seq samples

Co-expressed genes (300):
TRIM60P10Y ZNF665 IGHD5-18 ZBTB20 CCDC170 ZNF556 PPIL6 IGHD4-17 RAD54L2 ZCCHC13 LRTM1 LRTOMT TSPY16P TSSK2 IGHD4-11 ZBTB8B PCNX2 CATSPERG CIMAP1D CDY8P ELOCP8 KRTAP5-14P RPS3AP46 ALG14 TSPAN10
APOBEC3D GPR35 ZC3H8 TMEM266 ACSBG2 NPIPB4 FSCB CACNA1D SPATA17 ZNF557 NEK8 RPS6KA6 SPEM1 COMMD4 YWHAEP2 ELOCP13 SMKR1 TTPAL FUNDC2P2 SLC2A4 PKD1L2 SUZ12P1 TRDD1 IGHVIII-22-2 SLC60A2P1
PAQR7 ABHD1 CEP41 NABP1 CSF2RA TRDD2 GTF2IP20 GOLGA6L2 FAM153CP MPV17L IGHD1-7 CABYR IGHVIII-25-1 ZNF493 OLA1P3 TPD52L3 METTL2A IGHD1-20 PCDHB1 RHD CEP43 HTATSF1P1 TTC39C CFAP251 SLC25A48
ZC3H18 PRR30 OR7D2 TSLIG3C RSPH10B2 GOLGA6L22 GSTO2 KCNJ2 IGHD1OR15-1A IGHD4-4 RBM22P2 MAS1 IGHD5-12 SULT1A1 RPL18AP17 COA8 MYH7B LYPD4 TRIM72 IGHD4-23 SCYL3 LRRC37A RAB12 ZNF793 NUGGC
CATIP CACNA1A GTF2IP13 IGHD2-21 NEUROD2 TXNDC2 TCF23 LPIN1 KCNJ3 PRSS40A CFAP74 HNRNPA1P54 ATP1A4 GTF2H5 ZNF969P FAM221A HEPACAM PDGFA USHBP1 U2AF1L4 IGHD1-14 FBXO48 SCAND2P NPFFR1 OSBPL6
C5AR2 FAM186A MYO15A IGHD3OR15-3B IZUMO1 TCP11 MED19 HCAR1 FAM124A PRNT IGHD6-13 ZNF101 ZNF713 SPATA3 IGHD5OR15-5B SCLY UBE2V1P7 RPSAP48 ZNF320 ELOCP15 TRDD3 RSPH10B TRBD1 MORN3 MIXL1
IGHD6-19 KIR3DX1 TSLIG1 PPARA TMEM191C NIFKP4 GDPGP1 GTF2IRD2 ZNF397 IGHD1-1 NMTRS-TGA3-1 TMEM68 SPATA4 ZNF716 DNASE1 IGHD1OR15-1B PGBD4 MYO3B SLITRK5 RGS22 MYCBPAP ZNF66 PDE11A KCTD19 HMGN1P14
IGHD4OR15-4B MIX23 GPLD1 CHST6 LRRC69 ZSWIM1 ZNF527 MRPS17P1 IGHD6-6 HS3ST1 MAST4 RNF122 KIF6 BPNT1 B2M IGLJ4 RPS6KA5 BCAS4 SPATA31C1 PTGIR ZNF843 IZUMO2 SLC25A45 USP9YP24 LRRC74B
HNRNPA1P40 NUBPL USP8 PDZD7 SMCP BTN3A2 MARVELD3 EMX2 ARHGEF10 VDAC1P8 IGHD5-24 TLCD2 PLAG1 DAPK2 RPLP0P2 ZNF891 WIPF3 WBP2NL RPS6P20 CNR2 IGHVII-67-1 ERCC4 SNRPD1 IGHD5-5 GOLGA6L7
SHOX LIPH STPG1 MARCKSL1P2 ADGRD2 GBP1P1 NSUN4 BTBD7P1 TNFSF13B ZNF506 CLN3 NOG MARVELD2 F2RL3 IGHD7-27 TSSK1B AP4S1 VN1R32P PLD5 ROR1 TPPP2 UBQLN3 MTHFD2P1 ZNF26 PTGR3
AMD1P4 ZNF578 TSPY21P ELOCP9 ARID3A AFMID CA5A CICP27 TRIM73 IGHD3OR15-3A ZNG1C MOGAT3 IGHD4OR15-4A ZNF688 MTCYBP18 BCDIN3D CDKL1 ZNF333 RNF168 KLLN ZBTB8A ELOCP4 ZNF70 PDE4C MEMO1
PLEKHA3 SP110 NTNG1 IGHD5OR15-5A LPIN3 IGHD6-25 APOOL CA5B SH2D3A GCM1 RBMY2UP MMAB CHST12 ZNF383 LIN52 IGHD1-26 MS4A14 ZNF774 SPATA31D5P ZNF414 CFAP221 IGHV1OR16-2 SFI1 TFAP4 CABS1
